Organism: Mus musculus
Source: Alliance of Genome Resources curated wild-type expression
Aspect: anatomical structure

Genes expressed here (60):
- Psd2 (pleckstrin and Sec7 domain containing 2): (TS21, RNA in situ)
- Rhoa (ras homolog family member A): (TS20, RNA in situ) PMID:21491542; (TS20, RNA in situ)
- Aff3 (AF4/FMR2 family, member 3): (TS21, RNA in situ)
- Tgfbi (transforming growth factor, beta induced): (TS21, RNA in situ)
- Itga4 (integrin alpha 4): (TS21, RNA in situ) PMID:21491542; (TS21, RNA in situ)
- Pax2 (paired box 2): (TS21, immunohistochemistry) PMID:29100091
- Slc27a2 (solute carrier family 27 (fatty acid transporter), member 2): (TS21, RNA in situ) PMID:21491542; (TS21, RNA in situ)
- Sema5a (sema domain, seven thrombospondin repeats (type 1 and type 1-like), transmembrane domain (TM) and short cytoplasmic domain, (semaphorin) 5A): (TS21, RNA in situ)
- Elob (elongin B): (TS21, RNA in situ)
- Ncbp2 (nuclear cap binding protein subunit 2): (TS20, RNA in situ)
- Igfbp7 (insulin-like growth factor binding protein 7): (TS21, RNA in situ)
- Pcyox1 (prenylcysteine oxidase 1): (TS20, RNA in situ)
- Cpm (carboxypeptidase M): (TS21, RNA in situ)
- Cd24a (CD24a antigen): (TS20, RNA in situ); (TS20, RNA in situ) PMID:21491542
- Col6a3 (collagen, type VI, alpha 3): (TS20, RNA in situ)
- Ywhab (tyrosine 3-monooxygenase/tryptophan 5-monooxygenase activation protein, beta polypeptide): (TS20, RNA in situ)
- Cpb2 (carboxypeptidase B2): (TS21, RNA in situ) PMID:21491542; (TS21, RNA in situ); 2 more
- Fbn2 (fibrillin 2): (TS20, RNA in situ)
- Aadac (arylacetamide deacetylase): (TS21, RNA in situ) PMID:21491542; (TS21, RNA in situ)
- Lama1 (laminin, alpha 1): (TS20, RNA in situ) PMID:21491542; (TS20, RNA in situ)
- Entpd5 (ectonucleoside triphosphate diphosphohydrolase 5): (TS21, RNA in situ) PMID:21491542
- 4933409K07Rik (RIKEN cDNA 4933409K07 gene): (TS21, RNA in situ)
- Cltrn (collectrin, amino acid transport regulator): (TS21, RNA in situ)
- Shh (sonic hedgehog signaling molecule): (TS20, RNA in situ) PMID:17452023; (TS20, RNA in situ)
- Usp9x (ubiquitin specific peptidase 9, X chromosome): (TS21, RNA in situ) PMID:21491542
- Cthrc1 (collagen triple helix repeat containing 1): (TS20, RNA in situ); (TS20, RNA in situ) PMID:21491542
- Myo15b (myosin XVB): (TS21, RNA in situ); (TS21, RNA in situ) PMID:21491542
- Dkk1 (dickkopf WNT signaling pathway inhibitor 1): (TS20, RNA in situ) PMID:21654186; (TS21, RNA in situ); 2 more
- Cdh3 (cadherin 3): (TS20, immunohistochemistry) PMID:8955792
- Ltbp1 (latent transforming growth factor beta binding protein 1): (TS20, RNA in situ)
- Smoc2 (SPARC related modular calcium binding 2): (TS21, RNA in situ); (TS21, RNA in situ) PMID:21491542
- Pid1 (phosphotyrosine interaction domain containing 1): (TS21, RNA in situ)
- Prss23 (serine protease 23): (TS21, RNA in situ)
- Spint2 (serine protease inhibitor, Kunitz type 2): (TS20, RNA in situ) PMID:17452023
- Unc5cl (unc-5 family C-terminal like): (TS21, RNA in situ) PMID:21491542; (TS21, RNA in situ)
- Gpd1 (glycerol-3-phosphate dehydrogenase 1 (soluble)): (TS21, RNA in situ); (TS21, RNA in situ) PMID:21491542
- Scnn1b (sodium channel, nonvoltage-gated 1 beta): (TS21, RNA in situ) PMID:21491542; (TS21, RNA in situ)
- Wnt7b (WNT family member 7B): (TS20, RNA in situ); (TS20, RNA in situ) PMID:17452023
- Slc3a1 (solute carrier family 3, member 1): (TS21, RNA in situ); (TS21, RNA in situ) PMID:21491542
- Fbp1 (fructose bisphosphatase 1): (TS21, RNA in situ); (TS21, RNA in situ) PMID:21491542
- Lamb1 (laminin B1): (TS20, RNA in situ) PMID:21491542; (TS20, RNA in situ); 1 more
- C1qa (complement component 1, q subcomponent, alpha polypeptide): (TS20, RNA in situ)
- Tcn2 (transcobalamin 2): (TS21, RNA in situ); (TS21, RNA in situ) PMID:21491542
- Nphp1 (nephronophthisis 1 (juvenile) homolog (human)): (TS21, RNA in situ)
- Lhx1 (LIM homeobox protein 1): (TS21, RNA in situ) PMID:21491542; (TS20, RNA in situ); 1 more
- Cyp4x1 (cytochrome P450, family 4, subfamily x, polypeptide 1): (TS21, RNA in situ)
- Clp1 (CLP1, cleavage and polyadenylation factor I subunit): (TS20, RNA in situ) PMID:21491542; (TS20, RNA in situ)
- Pdgfa (platelet derived growth factor, alpha): (TS21, RNA in situ); (TS21, RNA in situ) PMID:21491542
- Enpep (glutamyl aminopeptidase): (TS21, RNA in situ); (TS21, RNA in situ) PMID:21491542
- Pmaip1 (phorbol-12-myristate-13-acetate-induced protein 1): (TS21, RNA in situ); (TS21, RNA in situ) PMID:21491542
- Tgfbr1 (transforming growth factor, beta receptor I): (TS21, RNA in situ); (TS21, RNA in situ) PMID:21491542
- Dag1 (dystroglycan 1): (TS20, RNA in situ)
- Egfl6 (EGF-like-domain, multiple 6): (TS21, RNA in situ)
- Cdh1 (cadherin 1): (TS21, immunohistochemistry) PMID:10395010; (TS21, immunohistochemistry) PMID:8955792
- Tmem147 (transmembrane protein 147): (TS21, RNA in situ)
- Col18a1 (collagen, type XVIII, alpha 1): (TS20, RNA in situ)
- Cdkn1a (cyclin dependent kinase inhibitor 1A): (TS21, RNA in situ)
- Acaa1b (acetyl-Coenzyme A acyltransferase 1B): (TS21, RNA in situ) PMID:21491542; (TS21, RNA in situ)
- Tgm5 (transglutaminase 5): (TS21, RNA in situ)
- Pepd (peptidase D): (TS20, RNA in situ); (TS21, RNA in situ) PMID:21491542

Structure: mesonephric tubule of female
Identifier: EMAPA:28919
Parent terms: is a mesonephric tubule; part of mesonephros of female
Child terms with annotated genes: cranial mesonephric tubule of female (10); caudal mesonephric tubule of female (10)
